Transcription factor: ZNF557 (zinc finger protein 557)
Species: Homo sapiens
Database: ChEA3 tissue library, upper GI
Content: genes co-expressed with the factor in samples of this tissue

Co-expressed genes (300):
ZNF414 KLLN NABP1 RP11-229P13.2 ESRRB ZNF268 FADS3 RP11-179A10.2 HMGN1P14 ZNF26 LRTM1 GPM6A ARID3A RIC8B CACNA1A TTC39C SHOX PCDHB1 RP5-994D16.11 SYT14 RP11-93O17.2 SLITRK2 SLC2A4 AC006509.7 TRIM41
PPM1N SLC3A1 PRRG3 RP11-154D6.2 PPARA SLC13A5 SCIN RP3-455H14.1 L2HGDH LCMT2 GCNT4 PLEKHA3 ZNF397 SULT1A1 SENP7 SLC30A7 NR6A1 PRCP WIPF3 CRB1 TPH1 NTNG1 GMFB RP11-217O12.1 MIXL1
TRABD2A MYOG OSBPL6 PCDHGA10 SENP5 BAP1 GTF2IP13 RP11-484L7.1 RPS3AP46 NOG SCYL3 SLC60A2P1 GSTM3 ZNF70 NKX3-1 RDH11 HTATSF1P1 ME2 RP11-325O24.5 PLCE1 RP13-93L13.2 USP8 DCD TMEM106B MSR1
MIA2 SPATA4 EYA1 COX7B KLHL34 GRIN2A PLA2G4C RP11-24B13.2 MMAB RBM22P2 ARHGEF26 SDC3 SINHCAFP3 PLD5 RP11-290O12.1 EMX2 HS3ST1 RP11-617J18.1 OR9Q1 ADAM17 CARD8 GDPGP1 HS3ST3B1 CADPS ANKRD1
TTC19 SPATA17 BMPR1B CTD-2062F14.2 APOOL CCNI2 SRGAP1 ZNF280B PGBD4 HEPACAM PTEN OR4C50P LRRC69 MIMS1 ATAD3C UGT2B11 UBE2W ZBTB20 BROX RP11-22C8.1 LMOD3 NPM1P40 HMGB1P32 BICC1 ZNF688
CDIN1 KLRD1 ZNF426 RPSAP48 CHST12 CTD-2299E8.1 SOCS2 GIGYF1 AC000367.1 BTBD7P1 IREB2 ITGAX GABBR2 SCAND2P USF1 RNASEH2B PCNX2 ZC3H11D LLNLF-187D8.1 ZNHIT1 RP11-628J14.1 SLX4IP SFI1 RP11-38O23.4 MACC1
RP11-354K4.1 CDH6 RP11-93H10.1 TFDP2 FAM124A OR2AH1P RP1-34L19.1 ZNF83 RP5-928E24.4 CFAP69 RGS16 WDR43 AC109486.1 MTO1 RP11-694O4.1 REX1BD CHMP3 HSPA8P17 ZSWIM1 SIX3 PARD6B TNFRSF13C GBP1P1 CA14 APOBEC3D
SSX9P RNF152 AVL9 FOXP1 EIF3LP3 TMEM212 FAM107A KCNJ3 FBXO15 RIT1 SRGAP2B AC008810.1 AL135745.1 RNF6P1 TTC39B LMO3 CYP46A1 FCRL5 EIF3KP3 RP11-749H20.3 RIC3 NF1P6 RP11-347C12.9 OPHN1 HNRNPA1P54
RP11-1217F2.22 XKR3 FBXO33 FBXL18 FAM228B YIPF4 PARP15 MAFF ASB3 RPSAP67 WDPCP CPEB1 ZNF541 PIAS2 KLHL30 PLA2R1 ZBTB8A GNRHR2 SPTLC3 CTD-2045M21.1 TMEM45A LCLAT1 CLN5 RP3-428A13.1 MCF2L2
SCLY BTN3A2 CCND3P2 IGBP1P4 RP11-507K13.6 SRSF6 CCDC144A ZNF7 REL NDUFS5P5 CFAP54 CTD-2521M24.4 RP11-274M17.1 CNTLN RP11-334E6.2 ELL2P3 CPB1 ARL2BPP6 RP11-115A15.4 NUDT6 FRK ZNF100 KIAA1328 B3GAT2 ASB8
GVINP2 ADH6 SLC22A14 PAX5 UBXN6 FGF12 CCDC169 AF111168.1 VN1R8P HLA-DQA1 MIX23 THUMPD1P1 NLRP9P1 NEUROD2 CALM1P2 ASTN2 AL023875.1 TIMM50 RP13-313G19.2 ZNF121 TRAPPC3L TAAR5 C2CD3 RP11-358L22.2 INTU
PA2G4P1 CCDC144BP VSTM1 MSX1 TMTC3 RP11-115D7.3 RPGRIP1 MAB21L3 TPRXL EFR3B CCDC122 MIPOL1 RPL23AP26 GPR35 DPPA4 OR52N4 MYO15A ZBTB8B PAN3 NKX2-5 PDK1 RP11-359M6.2 AC073465.1 SLC25A48 DPP6
